Organism: Homo sapiens
Source: DSigDB
Evidence: PubChem bioassay activity

Targets (1):
- NFE2L2 (NFE2 like bZIP transcription factor 2): Potency 42.1632 uM

Compound: methanol
